Organism: Caenorhabditis elegans
Source: Gene Ontology annotations
Aspect: molecular function
Evidence codes: IBA biological aspect of ancestor

Genes annotated directly: enables, IBA (5):
- chk-1 (Serine/threonine-protein kinase chk-1)
- kin-33 (Protein kinase domain-containing protein;non-specific serine/threonine protein kinase)
- kin-34 (non-specific serine/threonine protein kinase)
- txt-2 (non-specific serine/threonine protein kinase)
- Y43D4A.6 (non-specific serine/threonine protein kinase)

GO term: histone H3T11 kinase activity
Catalysis of the reaction: histone H3-threonine (position 11) + ATP = histone H3-phosphothreonine (position 11) + ADP. This reaction is the addition of a phosphate group to the threonine residue at position 11 of histone H3.
Identifier: GO:0035402
Synonyms: histone H3-T11 kinase activity; histone kinase activity (H3-T11 specific); histone threonine kinase activity (H3-T11 specific); histone-threonine kinase activity (H3-T11 specific)
Parent terms: is a protein serine/threonine kinase activity; is a histone H3 kinase activity
